# Hypospadias (part 2 of 2)

Organism: Homo sapiens
Source: Human Phenotype Ontology gene annotations

Abnormal position of urethral meatus on the ventral penile shaft (underside) characterized by displacement of the urethral meatus from the tip of the glans penis to the ventral surface of the penis, scrotum, or perineum.

Genes with this phenotype in their diseases, continued:
- MID1: X-linked Opitz G/BBB syndrome (OMIM:300000, 37/44); Opitz GBBB syndrome (ORPHA:2745, frequent)
- MKKS: Bardet-Biedl syndrome 6 (OMIM:605231, 1/3)
- MMP23B: 1p36 deletion syndrome (ORPHA:1606, occasional)
- MSL2: Karayol-Borroto-Haghshenas neurodevelopmental syndrome (OMIM:620985, 1/1)
- MTOR: Macrocephaly-intellectual disability-neurodevelopmental disorder-small thorax syndrome (ORPHA:457485, very rare)
- NAA10: microphthalmia, syndromic 1 (OMIM:309800); Microphthalmia, Lenz type (ORPHA:568, frequent)
- NDUFA6: mitochondrial complex I deficiency, nuclear type 33 (OMIM:618253, 1/4)
- NDUFA8: mitochondrial complex I deficiency, nuclear type 37 (OMIM:619272, 1/1)
- NDUFB11 (NADH:ubiquinone oxidoreductase subunit B11): linear skin defects with multiple congenital anomalies 1 (OMIM:309801); Microphthalmia with linear skin defects syndrome (ORPHA:2556, occasional)
- NDUFB7: mitochondrial complex I deficiency, nuclear type 39 (OMIM:620135, 1/1)
- NDUFS4 (NADH:ubiquinone oxidoreductase subunit S4): mitochondrial complex I deficiency, nuclear type 1 (OMIM:252010, 1/1)
- NEB: arthrogryposis multiplex congenita-6 (OMIM:619334); Severe congenital nemaline myopathy (ORPHA:171430, occasional)
- NELFA: Wolf-Hirschhorn syndrome (ORPHA:280, very frequent)
- NIPBL: Cornelia de Lange syndrome 1 (OMIM:122470, 1/3); Cornelia de Lange syndrome (ORPHA:199, frequent)
- NKX2-1: Brain-lung-thyroid syndrome (ORPHA:209905, very rare)
- NOTCH2: acroosteolysis dominant type (OMIM:102500, 1/5); Hajdu-Cheney syndrome (ORPHA:955, occasional)
- NR0B1: 46,XY partial gonadal dysgenesis (ORPHA:251510, very frequent)
- NR5A1: 46,XY partial gonadal dysgenesis (ORPHA:251510, very frequent); 46,XX ovotesticular difference of sex development (ORPHA:2138, very frequent)
- NSD1 (nuclear receptor binding SET domain protein 1): Sotos syndrome (ORPHA:821, very rare)
- NSD2: Wolf-Hirschhorn syndrome (ORPHA:280, very frequent); Wolf-Hirschhorn syndrome (OMIM:194190, 50%)
- OBSL1: 3M syndrome (ORPHA:2616, occasional)
- OGT: intellectual developmental disorder, X-linked 106 (OMIM:300997, 2/3)
- ORC1: Ear-patella-short stature syndrome (ORPHA:2554, occasional)
- ORC4: Ear-patella-short stature syndrome (ORPHA:2554, occasional)
- ORC6: Meier-Gorlin syndrome 3 (OMIM:613803); Ear-patella-short stature syndrome (ORPHA:2554, occasional)
- OTUD5: multiple congenital anomalies-neurodevelopmental syndrome, X-linked (OMIM:301056, 5/10)
- PALB2: Fanconi anemia (ORPHA:84, occasional)
- PAX6: WAGR syndrome (OMIM:194072, frequent)
- PCNT: microcephalic osteodysplastic primordial dwarfism type II (OMIM:210720)
- PDE4D: PDE4D haploinsufficiency syndrome (ORPHA:439822, occasional); acrodysostosis 2 with or without hormone resistance (OMIM:614613)
- PDPN: 1p36 deletion syndrome (ORPHA:1606, occasional)
- PEX1: peroxisome biogenesis disorder 1A (Zellweger) (OMIM:214100); Zellweger syndrome (ORPHA:912, frequent)
- PEX10: Zellweger syndrome (ORPHA:912, frequent)
- PEX11B: Zellweger syndrome (ORPHA:912, frequent)
- PEX12: Zellweger syndrome (ORPHA:912, frequent)
- PEX13: Zellweger syndrome (ORPHA:912, frequent)
- PEX14: Zellweger syndrome (ORPHA:912, frequent)
- PEX16: Zellweger syndrome (ORPHA:912, frequent)
- PEX19: Zellweger syndrome (ORPHA:912, frequent)
- PEX2: peroxisome biogenesis disorder 5A (Zellweger) (OMIM:614866, 1/4); Zellweger syndrome (ORPHA:912, frequent)
- PEX26 (peroxisomal biogenesis factor 26): Zellweger syndrome (ORPHA:912, frequent)
- PEX3: Zellweger syndrome (ORPHA:912, frequent)
- PEX5: Zellweger syndrome (ORPHA:912, frequent)
- PEX6: Zellweger syndrome (ORPHA:912, frequent)
- PIEZO2: Marden-Walker syndrome (OMIM:248700); Marden-Walker syndrome (ORPHA:2461, occasional)
- PIGA: NEURODEVELOPMENTAL DISORDER WITH EPILEPSY AND HEMOCHROMATOSIS (OMIM:301072, 1/6)
- PIGG: Wolf-Hirschhorn syndrome (ORPHA:280, very frequent)
- PIGN: Fryns syndrome (ORPHA:2059, occasional)
- PITX2: Axenfeld-Rieger syndrome (ORPHA:782, occasional); Axenfeld-Rieger syndrome type 1 (OMIM:180500)
- PLAG1: Silver-Russell syndrome due to a point mutation (ORPHA:397590, frequent)
- POLE: intrauterine growth retardation, metaphyseal dysplasia, adrenal hypoplasia congenita, genital anomalies, and immunodeficiency (OMIM:618336, 5/7); IMAGe syndrome (ORPHA:85173, very frequent)
- POLR3A: Wiedemann-Rautenstrauch syndrome (OMIM:264090, occasional); Wiedemann-Rautenstrauch syndrome (ORPHA:3455, very rare)
- POR: Congenital adrenal hyperplasia due to cytochrome P450 oxidoreductase deficiency (ORPHA:95699, occasional); Antley-Bixler syndrome with genital anomalies and disordered steroidogenesis (OMIM:201750)
- POU6F2: Nephroblastoma (ORPHA:654, occasional)
- PPP1R12A: genitourinary and/or brain malformation syndrome (OMIM:618820, 4/4)
- PQBP1: Renpenning syndrome (OMIM:309500, 2/24)
- PRDM16: 1p36 deletion syndrome (ORPHA:1606, occasional)
- PRKACA: Ellis-Van Creveld syndrome (ORPHA:289, frequent)
- PRKACB: Ellis-Van Creveld syndrome (ORPHA:289, frequent)
- PRKCZ: 1p36 deletion syndrome (ORPHA:1606, occasional)
- PRPS1: phosphoribosylpyrophosphate synthetase superactivity (OMIM:300661, 1/1)
- PSMD12: Stankiewicz-Isidor syndrome (OMIM:617516, 1/4)
- PSPH: 3-phosphoserine phosphatase deficiency, infantile/juvenile form (ORPHA:79350, occasional)
- PTBP1: STAD syndrome (OMIM:621495, 1/1)
- PTDSS1: Lenz-Majewski hyperostotic dwarfism (OMIM:151050); Lenz-Majewski hyperostotic dysplasia (ORPHA:2658, frequent)
- PTPN11: Noonan syndrome with multiple lentigines (ORPHA:500, occasional); LEOPARD syndrome 1 (OMIM:151100); Noonan syndrome 1 (OMIM:163950, 1/8)
- PUF60: Intellectual disability-cardiac anomalies-short stature-joint laxity syndrome (ORPHA:508498, occasional)
- PUM1: neurodevelopmental disorder with motor abnormalities, seizures, and facial dysmorphism (OMIM:620719, 1/2)
- RAC1: intellectual developmental disorder, autosomal dominant 48 (OMIM:617751, 2/5); Microcephaly-corpus callosum and cerebellar vermis hypoplasia-facial dysmorphism-intellectual disability syndrome (ORPHA:500159, occasional)
- RAD21 (RAD21 cohesin complex component): Cornelia de Lange syndrome (ORPHA:199, frequent)
- RAD51: Fanconi anemia (ORPHA:84, occasional)
- RAD51C: Fanconi anemia (ORPHA:84, occasional)
- RAF1: Noonan syndrome with multiple lentigines (ORPHA:500, occasional)
- RBBP8: Seckel syndrome 2 (OMIM:606744)
- RERE: 1p36 deletion syndrome (ORPHA:1606, occasional); RERE-related neurodevelopmental syndrome (ORPHA:494344, occasional); neurodevelopmental disorder with or without anomalies of the brain, eye, or heart (OMIM:616975, 1/7)
- REST: Nephroblastoma (ORPHA:654, occasional)
- RFWD3: Fanconi anemia (ORPHA:84, occasional)
- RIPPLY2: Autosomal recessive spondylocostal dysostosis (ORPHA:2311, occasional)
- RLIM: intellectual disability, X-linked 61 (OMIM:300978)
- RNU12: craniosynostosis-anal anomalies-porokeratosis syndrome (OMIM:603116, 4/4); Craniosynostosis-anal anomalies-porokeratosis syndrome (ORPHA:85199, very frequent)
- RNU5B-1: neurodevelopmental disorder with seizures and joint laxity (OMIM:621302, 1/1)
- ROR2: autosomal recessive Robinow syndrome (OMIM:268310, 2/10)
- RPL10: X-linked intellectual disability-cerebellar hypoplasia-spondylo-epiphyseal dysplasia syndrome (ORPHA:459070, occasional); intellectual developmental disorder, X-linked, syndromic 35 (OMIM:300998, 2/3); X-linked microcephaly-growth retardation-prognathism-cryptorchidism syndrome (ORPHA:435938, frequent)
- RPL11: Diamond-Blackfan anemia (ORPHA:124, occasional)
- RPL15: Diamond-Blackfan anemia (ORPHA:124, occasional)
- RPL18: Diamond-Blackfan anemia (ORPHA:124, occasional)
- RPL26: Diamond-Blackfan anemia (ORPHA:124, occasional)
- RPL27: Diamond-Blackfan anemia (ORPHA:124, occasional)
- RPL31: Diamond-Blackfan anemia (ORPHA:124, occasional)
- RPL35: Diamond-Blackfan anemia (ORPHA:124, occasional)
- RPL35A: Diamond-Blackfan anemia (ORPHA:124, occasional); Diamond-Blackfan anemia 5 (OMIM:612528)
- RPL5: Diamond-Blackfan anemia (ORPHA:124, occasional)
- RPL8 (ribosomal protein L8): Diamond-Blackfan anemia (ORPHA:124, occasional)
- RPL9: Diamond-Blackfan anemia (ORPHA:124, occasional)
- RPS10: Diamond-Blackfan anemia (ORPHA:124, occasional)
- RPS15A: Diamond-Blackfan anemia (ORPHA:124, occasional)
- RPS17: Diamond-Blackfan anemia (ORPHA:124, occasional)
- RPS19: Diamond-Blackfan anemia (ORPHA:124, occasional)
- RPS20: Diamond-Blackfan anemia (ORPHA:124, occasional)
- RPS24: Diamond-Blackfan anemia (ORPHA:124, occasional)
- RPS26 (ribosomal protein S26): Diamond-Blackfan anemia (ORPHA:124, occasional)
- RPS27: Diamond-Blackfan anemia (ORPHA:124, occasional)
- RPS28: Diamond-Blackfan anemia (ORPHA:124, occasional)
- RPS29: Diamond-Blackfan anemia (ORPHA:124, occasional)
- RPS7: Diamond-Blackfan anemia (ORPHA:124, occasional)
- RREB1: 22q11.2 deletion syndrome (ORPHA:567, occasional)
- RSPO1: palmoplantar keratoderma-XX sex reversal-predisposition to squamous cell carcinoma syndrome (OMIM:610644)
- RTTN: Microcephalic cortical malformations-short stature due to RTTN deficiency (ORPHA:468631, occasional)
- SALL1: Townes-Brocks syndrome 1 (OMIM:107480, 3/17); Townes-Brocks syndrome (ORPHA:857, occasional)
- SAMD9: MIRAGE syndrome (OMIM:617053, 6/6)
- SCUBE3: short stature, facial dysmorphism, and skeletal anomalies with or without cardiac anomalies 2 (OMIM:619184, 1/8)
- SEC24C: 22q11.2 deletion syndrome (ORPHA:567, occasional)
- SETBP1: Schinzel-Giedion midface retraction syndrome (OMIM:269150); Schinzel-Giedion syndrome (ORPHA:798, very rare)
- SETD5: intellectual disability-facial dysmorphism syndrome due to SETD5 haploinsufficiency (OMIM:615761)
- SIAH1: Buratti-Harel syndrome (OMIM:619314, 1/3)
- SIN3A: 15q24 microdeletion syndrome (ORPHA:94065, occasional); chromosome 15q24 deletion syndrome (OMIM:613406)
- SIX6: anophthalmia/microphthalmia-esophageal atresia syndrome (OMIM:206900)
- SKI: 1p36 deletion syndrome (ORPHA:1606, occasional)
- SKIC3: trichohepatoenteric syndrome 1 (OMIM:222470, 3/20)
- SLC25A10: mitochondrial DNA depletion syndrome 19 (OMIM:618972, 1/1)
- SLX4: Fanconi anemia (ORPHA:84, occasional)
- SMAD4: Myhre syndrome (ORPHA:2588, occasional)
- SMARCA2: blepharophimosis-impaired intellectual development syndrome (OMIM:619293, 1/7)
- SMARCA4: Coffin-Siris syndrome (ORPHA:1465, occasional)
- SMARCB1: Coffin-Siris syndrome (ORPHA:1465, occasional)
- SMARCC2: Coffin-Siris syndrome (ORPHA:1465, occasional)
- SMARCD1: Coffin-Siris syndrome (ORPHA:1465, occasional)
- SMARCE1: Coffin-Siris syndrome (ORPHA:1465, occasional)
- SMC1A: Cornelia de Lange syndrome (ORPHA:199, frequent)
- SMC3: Cornelia de Lange syndrome (ORPHA:199, frequent)
- SMCHD1: arhinia, choanal atresia, and microphthalmia (OMIM:603457, occasional)
- SMG8: Alzahrani-Kuwahara syndrome (OMIM:619268, 2/5)
- SMS: X-linked intellectual disability, Snyder type (ORPHA:3063, occasional)
- SOX11: Coffin-Siris syndrome (ORPHA:1465, occasional)
- SOX2: anophthalmia/microphthalmia-esophageal atresia syndrome (OMIM:206900); Anophthalmia/microphthalmia-esophageal atresia syndrome (ORPHA:77298, occasional)
- SOX4: Coffin-Siris syndrome (ORPHA:1465, occasional)
- SOX9: campomelic dysplasia (OMIM:114290, 1/1); 46,XY partial gonadal dysgenesis (ORPHA:251510, very frequent); 46,XX ovotesticular difference of sex development (ORPHA:2138, very frequent); 1 more
- SPEN: 1p36 deletion syndrome (ORPHA:1606, occasional)
- SPTBN1 (spectrin beta, non-erythrocytic 1): developmental delay, impaired speech, and behavioral abnormalities (OMIM:619475, 1/29)
- SRCAP: Floating-Harbor syndrome (ORPHA:2044, occasional); Floating-Harbor syndrome (OMIM:136140, 1/11)
- SRY: 46,XY partial gonadal dysgenesis (ORPHA:251510, very frequent); 46,XX ovotesticular difference of sex development (ORPHA:2138, very frequent); 46,XX sex reversal 1 (OMIM:400045); 1 more
- SSR4 (signal sequence receptor subunit 4): SSR4-congenital disorder of glycosylation (OMIM:300934)
- STAR: congenital lipoid adrenal hyperplasia due to STAR deficency (OMIM:201710)
- SUCLG1: Fatal infantile lactic acidosis with methylmalonic aciduria (ORPHA:17, very rare)
- SYNGAP1: SYNGAP1-related developmental and epileptic encephalopathy (ORPHA:544254, occasional)
- TAPT1 (transmembrane anterior posterior transformation 1): complex lethal osteochondrodysplasia (OMIM:616897)
- TBX1: 22q11.2 deletion syndrome (ORPHA:567, occasional)
- TBX22: Abruzzo-Erickson syndrome (OMIM:302905); Abruzzo-Erickson syndrome (ORPHA:921, very frequent)
- TBX6: Autosomal recessive spondylocostal dysostosis (ORPHA:2311, occasional)
- TCF12: hypogonadotropic hypogonadism 26 with or without anosmia (OMIM:619718, 2/12)
- TFAP2A: branchiooculofacial syndrome (OMIM:113620)
- THOC6: THOC6-related developmental delay-microcephaly-facial dysmorphism syndrome (ORPHA:363444, occasional)
- TMEM63A: leukodystrophy, hypomyelinating, 19, transient infantile (OMIM:618688, 1/3)
- TMEM70: mitochondrial complex V (ATP synthase) deficiency, nuclear type 2 (OMIM:614052, 7/13); TMEM70-related mitochondrial encephalo-cardio-myopathy (ORPHA:1194, frequent)
- TMEM94: intellectual developmental disorder with cardiac defects and dysmorphic facies (OMIM:618316, 1/4)
- TONSL: SPONASTRIME dysplasia (ORPHA:93357, occasional)
- TOP2B: B-cell immunodeficiency, distal limb anomalies, and urogenital malformations (OMIM:609296, 1/1)
- TP63: ankyloblepharon-ectodermal defects-cleft lip/palate syndrome (OMIM:106260, 6/12); Rapp-Hodgkin syndrome (OMIM:129400); EEC syndrome (ORPHA:1896, occasional)
- TRIM28: Nephroblastoma (ORPHA:654, occasional)
- TRIM8: focal segmental glomerulosclerosis and neurodevelopmental syndrome (OMIM:619428, 1/2)
- TRIP13: Nephroblastoma (ORPHA:654, occasional)
- TSHZ3: 19q13.11 microdeletion syndrome (ORPHA:217346, very frequent)
- TSR2: Diamond-Blackfan anemia (ORPHA:124, occasional)
- TTC8: Bardet-Biedl syndrome 8 (OMIM:615985)
- TUBB: Multiple benign circumferential skin creases on limbs (ORPHA:2505, occasional)
- UBA1: infantile-onset X-linked spinal muscular atrophy (OMIM:301830)
- UBE2A: X-linked intellectual disability, Nascimento type (ORPHA:163956, occasional)
- UBE2T: Fanconi anemia (ORPHA:84, occasional)
- UBE4B: 1p36 deletion syndrome (ORPHA:1606, occasional)
- UBR1: Johanson-Blizzard syndrome (OMIM:243800); Johanson-Blizzard syndrome (ORPHA:2315, occasional)
- UFD1: 22q11.2 deletion syndrome (ORPHA:567, occasional)
- USP9X: intellectual developmental disorder, X-linked 99 (OMIM:300919, 1/5)
- VAC14: Yunis-Varon syndrome (ORPHA:3472, frequent)
- VAMP7: 46,XY partial gonadal dysgenesis (ORPHA:251510, very frequent)
- VPS35L: 3C syndrome (ORPHA:7, occasional)
- WASHC5: 3C syndrome (ORPHA:7, occasional); Ritscher-Schinzel syndrome 1 (OMIM:220210)
- WBP4: NEURODEVELOPMENTAL DISORDER WITH HYPOTONIA, FEEDING DIFFICULTIES, FACIAL DYSMORPHISM, AND BRAIN ABNORMALITIES (OMIM:620852, 1/3)
- WDR35: short-rib thoracic dysplasia 7 with or without polydactyly (OMIM:614091)
- WHCR: Wolf-Hirschhorn syndrome (OMIM:194190, 50%)
- WNT4: SERKAL syndrome (OMIM:611812, 1/2); SERKAL syndrome (ORPHA:139466, frequent)
- WNT5A: Autosomal dominant Robinow syndrome (ORPHA:3107, occasional)
- WNT7A: phocomelia, Schinzel type (OMIM:276820)
- WT1: Nephroblastoma (ORPHA:654, occasional); 46,XY partial gonadal dysgenesis (ORPHA:251510, very frequent); WAGR syndrome (OMIM:194072, frequent)
- WWOX: 46,XY partial gonadal dysgenesis (ORPHA:251510, very frequent)
- XRCC2: Fanconi anemia (ORPHA:84, occasional)
- ZEB2: Mowat-Wilson syndrome (OMIM:235730, 71/119); Mowat-Wilson syndrome due to a ZEB2 point mutation (ORPHA:261552, frequent); Mowat-Wilson syndrome due to monosomy 2q22 (ORPHA:261537, frequent)
- ZFPM2: 46,XY partial gonadal dysgenesis (ORPHA:251510, very frequent)
- ZFX: intellectual developmental disorder, X-linked, syndromic 37 (OMIM:301118, 8/14)
- ZMIZ1: neurodevelopmental disorder with dysmorphic facies and distal skeletal anomalies (OMIM:618659)
- ZMPSTE24: Restrictive dermopathy (ORPHA:1662, occasional); restrictive dermopathy 1 (OMIM:275210)
- ZMYM2: neurodevelopmental-craniofacial syndrome with variable renal and cardiac abnormalities (OMIM:619522, 1/19)
- ZMYM3: intellectual developmental disorder, X-linked 112 (OMIM:301111, 6/6)
- ZNF699 (zinc finger protein 699): DEGCAGS syndrome (OMIM:619488, 1/13)

Genes in whose patients this phenotype was looked for and not seen (2):
- MED12 : FG syndrome 1 (OMIM:305450, 0/8)
- MYH3 (myosin heavy chain 3): Freeman-Sheldon syndrome (OMIM:193700, 0/1)

Further genes annotated to more specific terms (13):
ARCN1, COLEC10, CYP11A1, EPG5, KCNK3, MAMLD1, MTM1, MYMK, MYMX, MYRF, PAICS, SLC31A1, SRD5A2

Identifier: HP:0000047
Synonyms: Hypospadia
Parent terms: is a Displacement of the urethral meatus
Child terms with annotated genes: Perineal hypospadias (6); Penoscrotal hypospadias (12); Penile hypospadias (17); Scrotal hypospadias (3)
